ZBED4 (zinc finger BED-type containing 4)
Homo sapiens, ChEA3 tissue library, lung

Content: genes co-expressed with the factor in samples of this tissue

Co-expressed genes (300):
SBF1, ADNP2, TCF20, HIC2, RCC2, HIRA, PCNX3, TATDN2, ZBTB39, NUP50, AGO2, SNRNP200, MEX3C, UBE2O, CERK, CSNK1G2, BRD1, MAML1, NUP210, TATDN2P2, FOXK2, SMG7, ATXN7L3, CAMSAP1, ICE1,
TCF3, DHX9, LMNB1, LARP1, HCFC1, FBXO41, TET3, SPINDOC, HNRNPL, RTL6, MTA2, TAF4, RAI1, PRPF8, CDH24, GCN1, PRDM4, PPP4R3A, RC3H2, TRRAP, SCRIB, SLC7A1, MARK2, CBX2, TOPBP1,
BCL2L11, SPTBN2, BLTP2, PRRC2A, MTOR, GMEB2, RRP1B, NUP153, URB2, RBM12, BCR, EIF4G1, CNOT1, CRKL, CHD8, CHD4, RBM15B, XPO7, SMARCC1, ASB7, KDM1A, HUWE1, ZNF512B, HNRNPUL2-BSCL2, TENT4A,
RPRD2, GPRIN1, KDM5C, SLC38A1, ZBTB12, PATZ1, ARHGAP35, MTA1, ILF3, AL034550.1, TRAPPC10, NUP98, NSD2, YTHDF1, PARP1, MEX3A, INTS1, TRAF4, RABL6, LRRC45, SMARCD1, PRRC2B, NSD1, PCNT, NKRF,
PAQR4, G3BP2, SMG8, ZNF598, BRPF3, UHRF2, STRN, STRN4, ZNF777, NUP188, BEND3, CAPRIN1, PATL1, TMEM201, LSM14B, CAPN15, ZNF48, AGAP1, RAC3, TBC1D16, ATAD3A, BAZ1B, MCM6, USP35, TMEM81,
MSL2, PHF8, FAM168B, SMPD4, MEN1, ZNF142, DHX15, LMNB2, TAF5L, PSME4, DROSHA, BCL9, GIT1, HMGB2, TFDP1, NUP205, USP7, PRDM10, FBXL19, UBQLN4, AXIN1, TRAF7, ADGRL1, TARS1, TCFL5,
MDN1, GNAS, PPP6R1, PRR14L, PI4KA, SEC16A, SYNCRIP, TTLL12, FUBP1, NOP9, STK35, SF3A1, GANAB, BUB1B, CNOT3, CRYBG1, IPO9, REXO1, SAPCD2, IPO5, HNRNPA0, PTBP1, DLG5, DIDO1, PLEKHA8,
MAZ, FBRSL1, TRAF3, CHAF1A, EEF1G, SUCO, RBM14, FGFRL1, DHX40, ZNF768, HECTD1, ATXN2L, KLHL17, SETDB1, KIF1B, RTP5, RPRD1B, CANT1, ALYREF, TRIM28, SOCS4, NUP160, ZNF609, PHRF1, BRPF1,
NONO, RBM38, B4GALNT4, LRP5, ZBTB5, MAPK6, FEN1, EDC3, MOGS, CKAP5, CDK5R1, RECQL4, QSOX2, KDM5B, PABPC1, EEF1A1, AHCTF1, CASK, VARS1, SELENOI, MEX3D, FBXO45, MARCKSL1, XPO5, SMC1A,
ENTR1, ZC3H18, DUS1L, MTMR4, RFX7, GTF3C4, RNF44, KLHL11, DGKQ, FMC1-LUC7L2, DIP2B, ANAPC1, JADE3, CCAR2, UBAP2L, TUBB, AP3D1, LLGL1, KIF21B, KHDRBS1, ZNF282, USP24, XPO6, DHX33, PRRC2C,
CHERP, RAD21, NACC1, ZCCHC3, SCAF1, DYRK2, KHSRP, ASXL1, TP53BP2, ZFP91, NAA30, CCDC6, CARMIL2, ZNF592, CS, GATAD2A, RP11-438J1.1, MED14, ZMYND19, SMCR8, CDK16, SREBF2, TLK2, OSBP, CERS6,
RGP1, CUL3, MCM2, TRIM11, WNT10B, GTSE1, RBM27, FAM193A, CH507-9B2.5, TGFBRAP1, CLASP1, CDC25A, BRSK1, TRABD, MAP3K4, SRRT, ABTB2, REPS1, WIZ, SPAG5, RAVER1, YY1, DYNC1H1, ATG2A, REPIN1
